Organism: Mus musculus
Source: Mouse Genome Informatics, Mammalian Phenotype annotations of single-gene genotypes

Genes whose perturbation gives this phenotype (1):
- Spta1 (spectrin alpha, erythrocytic 1): Spta1<sph-Dem>/Spta1<sph-Dem> PMID:10772878; Spta1<sph-3J>/Spta1<sph-3J> PMID:20056793

Phenotype: elliptocytosis
hematologic disorder in which an abnormally large number of erythrocytes are elliptical rather than the typical biconcave, disc shape
Identifier: MP:0009547
Synonyms: cigar cells; cigar-shaped erythrocytes; oval-shaped erythrocytes; ovalocytes
Parent terms: is a abnormal erythrocyte morphology
